Highly expressed in Keratinocyte
Homo sapiens, miEAA, Cellular miRNAome Highly expressed mature

microRNAs (13):
- hsa-miR-26a-5p
- hsa-miR-205-5p
- hsa-miR-203a-3p
- hsa-miR-10b-5p
- hsa-miR-22-3p
- hsa-miR-182-5p
- hsa-miR-92a-3p
- hsa-miR-27a-3p
- hsa-miR-148a-3p
- hsa-let-7a-5p
- hsa-miR-181a-5p
- hsa-miR-21-5p
- hsa-let-7f-5p
